Chickenpox
Homo sapiens, Harmonizome dataset DISEASES Text-mining Gene-Disease Association Evidence Scores 2025

A viral infectious disease that results_in infection located_in skin, has_material_basis_in Human herpesvirus 3, which is transmitted_by direct contact with secretions from the rash, or transmitted_by droplet spread of respiratory secretions. The infection has_symptom anorexia, has_symptom myalgia, has_symptom nausea, has_symptom fever, has_symptom headache, has_symptom sore throat, and has_symptom blisters. (Human Disease Ontology, DOID_8659)

Set type: disease
Association: gene-disease associations from automated text-mining of biomedical literature
Measurement: association by text-mining

Genes (478):
CD4, CD8A, IFNG, CRP, TNF, ACE2, IL6, IFNA1, IL2, IFNB1, CD19, IL10, IL1B, DOCK8, ALB, MOG, GPT, IL4, CD27, IL17A, GYPC, TLR3, FCGR3A, CSF3, IL1A,
STAT1, AMHR2, FCGR3B, ACE, POLR3C, ITIH4, F2, NCAM1, TMPRSS2, ERVW-1, IFNA2, TLR7, CXCL10, CSF2, CXCL8, CCR7, IL7, IRF3, CD28, TLR9, STAT2, MBP, PRF1, TYK2, F3,
TLR4, IFNAR1, IL15, CD40LG, IFNA17, JAK1, IFNA21, CCR5, TK2, IFNA4, HLA-A, CD80, IL5, IFNA5, IFNA10, IRF9, TLR2, IFNA8, LGI1, CCL2, MFSD6, IFNA6, IFNA7, RAG1, CNTNAP2,
IFNA16, IFNA14, CD52, IFNA13, FOXP3, GZMB, FAM3B, DPP10, IFIH1, IL7R, IL13, HLA-DRB1, CD38, CD69, IRF7, CORO1A, IL18, IL22, JAK3, HLA-B, NECTIN1, FURIN, DPP6, CTLA4, ERVFRD-1,
ERV3-1, CD46, CD40, SERPINC1, CCL3, RAG2, GPT2, CD34, POLR3A, PTPRC, C3, PRTN3, MAGT1, STAT3, MYD88, TNFSF13B, MPLKIP, TGFB1, FCGRT, CD86, DNAJC28, ACKR1, MX1, PNMA2, CCL5,
SH2D3A, SELL, AMPH, INS, POLR3F, CTTNBP2, NFKB1, BTK, MYOM2, CD209, TNFRSF14, CD1D, EIF2AK2, CKB, CD1C, DOCK2, CKMT2, CKMT1B, CKM, ITGAX, IFNL1, TBK1, CR2, ISG15, ADA,
DPYSL5, IL2RG, JAK2, B3GAT1, TLR8, S1PR1, CD68, MPO, KLRK1, CXCR5, IL9, UNC93B1, ZAP70, BCR, IFNGR1, CCL4, S1PR5, IFNAR2, ICAM1, PF4, PXDNL, GINS1, PXDN, MAVS, POLR3E,
POMC, BIN1, HLA-C, CXCR4, GATA2, CARMIL2, CXCR3, GAD2, PLAT, IL12RB1, RPUSD2, CD1B, SH2D1A, TLR5, C4A, KLRD1, MTOR, REN, HP, THBD, LAMP1, IRF1, CXCL13, LTF, CD1E,
STAT5B, CGAS, FAS, CD1A, KLRC2, TPMT, CD83, TNFRSF13B, NLRP3, FASLG, CD274, HLA-DQB1, C4B, CXCL9, IDE, CYP3A4, WAS, MAG, TNFRSF25, AIRE, PPP1CA, MTHFR, DCLRE1C, ATP4A, AAK1,
TNFRSF8, BCL2, TAC1, ZIC4, JUN, ATP12A, AGT, CD2, TBX21, SH2D3C, IGLON5, NGF, ITGAM, RANBP2, CASP1, B2M, COL17A1, DHODH, TPO, IRAK4, NECTIN2, DSG1, IL2RA, TLR1, SOX1,
ADAMTS13, VCAM1, LTA, MCM4, KLRC1, VWF, SDC1, STK4, IFIT1, SLAMF1, USP18, CTRL, TP53, LRBA, AKT1, PIK3C2A, IFNGR2, DNER, CAMP, GNLY, CD5, OAS1, DUT, ENPEP, CD70,
TNFRSF10A, TNFRSF13C, FIMP1, CTPS1, ITPKC, ITGA4, CREM, APOH, PECAM1, HLA-DQA1, PGM3, DPP4, NEFL, IL33, OAS2, MBL2, S1PR3, FCGR2A, SERPINA1, PSMB9, CD276, AIM2, THPO, IFI16, RCVRN,
UNC13D, IKBKG, HCFC1, DST, DHX58, ITGA2B, MOGS, NFKBIA, NOD2, RAB27A, PTGS2, HLA-E, IL17F, CXCL11, TNFRSF4, PIK3CD, CFH, PF4V1, ICOS, MUSK, TRAF3, PPIG, CCR6, NELFCD, IRF8,
LOC102723407, EPO, FAM120C, ITGAL, SP100, IL1R1, CCRL2, ITK, IL6R, PLG, ITGAE, BDNF, CLEC7A, ERCC6, NAALADL1, IL1RN, AICDA, FCGR1A, TG, NPPB, FAM89A, IL10RB, ATM, CASP3, TNFRSF1A,
CD163, PDCD1, GAPDH, CCL11, CLEC4M, CXCL12, RPL11, HAVCR2, IKZF1, IFNLR1, PIK3CG, ACTB, IL12RB2, IL3RA, GFAP, PIK3CA, TLR6, KNG1, XIAP, APOE, HLA-DPB1, CD55, MMP9, GAK, PILRA,
PIK3CB, PUS3, GRM1, BSG, ELANE, PML, IL3, STXBP2, STAT4, RNASEL, EGF, AVP, TOR1A, FUT4, CASP8, SRC, MME, TRIM21, PRSS57, KLRB1, SYK, SERPINF2, CD207, SELE, GRIN1,
LILRB1, NCR1, LYST, EOMES, MUC1, CP, IL11, APP, OAS3, MADCAM1, TNFRSF9, IGBP1, KLRG1, IL23R, SPECC1, IFI44L, CXCL1, RSAD2, ADA2, DHFR, CCR2, SOCS3, IGF1, CD44, IDO1,
SENP8, JAGN1, DHFR2, RTEL1, CYP2C9, TRPV1, ADAR, CYBC1, PAX5, RNASEH2C, CDC42, PIGG, FN1, MYC, FCGR2B, S1PR4, IL2RB, CTSL, CCL20, STAT5A, ABL1, FLG, RNASEH2B, SIGLEC1, LAG3,
CD81, IL21R, CD59, IFNK, ACHE, TSLP, HCFC2, NUDT15, GRID2, GATA3, EMC1, CYBB, SAMHD1, IL17RA, KIT, FOS, ASPG, LCK, BIRC5, CCL19, SOCS1, CXADR, IFNL3, PRL, PVR,
CFP, NCR2, INSM2
